Organism: Homo sapiens
Source: Human Phenotype Ontology gene annotations

Genes with this phenotype in their diseases (6):
- IMPG1 (interphotoreceptor matrix proteoglycan 1): Adult-onset foveomacular vitelliform dystrophy (ORPHA:99000, occasional)
- PRPH2 (peripherin 2): Adult-onset foveomacular vitelliform dystrophy (ORPHA:99000, occasional)
- ATOH7 (atonal bHLH transcription factor 7): persistent hyperplastic primary vitreous, autosomal recessive (OMIM:221900)
- BEST1 (bestrophin 1): Adult-onset foveomacular vitelliform dystrophy (ORPHA:99000, occasional)
- IMPG2 (interphotoreceptor matrix proteoglycan 2): Adult-onset foveomacular vitelliform dystrophy (ORPHA:99000, occasional)
- AKT1 (AKT serine/threonine kinase 1): Proteus syndrome (ORPHA:744, occasional)

Phenotype: Retinal nonattachment
Retinal nonattachment is a developmental (congenital) condition in which persistent fetal blood vessels appear to proliferate more dramatically during infancy, causing complete perinatal detachment of the retina. This may occur during or shortly after neurogenesis, since the pathology is apparent at birth, and it may have a tractional basis, involving fibrovascular strands between the retina, posterior lens and hyaloid vessels.
Identifier: HP:0007899
Synonyms: Congenital retinal non-attachment
Parent terms: is a Retinal detachment
